collagen type IX trimer
Bos taurus, Gene Ontology annotations

A collagen heterotrimer containing type IX alpha chains in alpha1(IX)alpha2(IX)alpha3(IX) trimers; type IX collagen triple helices associate to form a structure that links glycosaminoglycans to type II collagen fibrils.

Identifier: GO:0005594
Parent terms: is a FACIT collagen trimer
Aspect: cellular component
Evidence codes: IBA biological aspect of ancestor; IEA electronic annotation; NAS non-traceable author statement

Genes annotated directly (3):
- COL9A1 (collagen type IX alpha 1 chain): part of, IEA
- COL9A2 (collagen type IX alpha 2 chain): part of, NAS PMID:27897211; IBA; IEA
- COL9A3 (collagen type IX alpha 3 chain): part of, NAS PMID:27897211
